Organism: Mus musculus
Source: miEAA, NPInter mature

microRNAs (2):
- mmu-miR-210-3p
- mmu-miR-147-3p

microRNA set: NONMMUG036556
